GO term: nuclear exosome (RNase complex)
Species: Xenopus tropicalis
Database: Gene Ontology annotations
Description: A ribonuclease complex that has 3-prime to 5-prime processive and distributive hydrolytic exoribonuclease activity and endoribonuclease activity, producing 5-prime-phosphomonoesters. Participates in a multitude of cellular RNA processing and degradation events preventing nuclear export and/or translation of aberrant RNAs. Restricted to processing linear and circular single-stranded RNAs (ssRNA) only. RNAs with complex secondary structures may have to be unwound or pre-processed by co-factors prior to entering the complex, esp if the 3-prime end is structured.
Identifier: GO:0000176
Synonyms: eukaryotic exosome multienzyme ribonuclease complex; nuclear exosome (ribonuclease complex); nuclear exosome multienzyme ribonuclease complex
Parent terms: is a exosome (RNase complex); is a nuclear protein-containing complex; part of nuclear lumen
Aspect: cellular component
Evidence codes: IBA biological aspect of ancestor; IEA electronic annotation

Genes annotated directly (2):
- dis3 (DIS3 homolog, exosome endoribonuclease and 3'-5' exoribonuclease): part of, IEA; IBA
- exosc10 (exosome component 10): part of, IEA; IBA

Genes annotated directly: part of, IBA (9):
exosc9, exosc4, exosc7, exosc6, exosc8, exosc2, exosc1, exosc3, exosc5
